PMC7299312-pgen.1008601.s017.xlsx-Endo I DM DE association-Unnamed 16 DMPK
Homo sapiens, Enrichr library Rummagene kinases

Study: PMC7299312
Set type: gene sets mined from supplementary tables of open-access papers
Resource: https://rummagene.com/

Genes (57):
- AREL1 (apoptosis resistant E3 ubiquitin protein ligase 1)
- CHL1 (cell adhesion molecule L1 like)
- PEMT (phosphatidylethanolamine N-methyltransferase)
- ABCF3 (ATP binding cassette subfamily F member 3)
- CHIC1 (cysteine rich hydrophobic domain 1)
- DACH1 (dachshund family transcription factor 1)
- STARD7 (StAR related lipid transfer domain containing 7)
- HERC2 (HECT and RLD domain containing E3 ubiquitin protein ligase 2)
- KAT7 (lysine acetyltransferase 7)
- SMARCA1 (SNF2 related chromatin remodeling ATPase 1)
- CYP2F2P (cytochrome P450 family 2 subfamily F member 2, pseudogene)
- EXOC6 (exocyst complex component 6)
- PDE3B (phosphodiesterase 3B)
- RTN1 (reticulon 1)
- DYDC1 (DPY30 domain containing 1)
- UQCRQ (ubiquinol-cytochrome c reductase complex III subunit VII)
- SHANK1 (SH3 and multiple ankyrin repeat domains 1)
- AUTS2 (activator of transcription and developmental regulator AUTS2)
- XKR6 (XK related 6)
- DPY19L1 (dpy-19 like C-mannosyltransferase 1)
- AP2A2 (adaptor related protein complex 2 subunit alpha 2)
- ZNF665 (zinc finger protein 665)
- SLC24A5 (solute carrier family 24 member 5)
- ZNF347 (zinc finger protein 347)
- GRIK2 (glutamate ionotropic receptor kainate type subunit 2)
- GLYAT (glycine-N-acyltransferase)
- FPGT-TNNI3K (FPGT-TNNI3K readthrough)
- ANXA11 (annexin A11)
- PACSIN3 (protein kinase C and casein kinase substrate in neurons 3)
- RUNX2 (RUNX family transcription factor 2)
- PTPRG (protein tyrosine phosphatase receptor type G)
- UTRN (utrophin)
- TNNI3K (TNNI3 interacting kinase)
- CNTNAP5 (contactin associated protein family member 5)
- THUMPD2 (THUMP domain 2 tRNA and snRNA guanosine methyltransferase)
- WNK3 (WNK lysine deficient protein kinase 3)
- CCNB2 (cyclin B2)
- LRRC8C (leucine rich repeat containing 8 VRAC subunit C)
- ZNF160 (zinc finger protein 160)
- RPS6KA1 (ribosomal protein S6 kinase A1)
- NPY1R (neuropeptide Y receptor Y1)
- PRICKLE1 (prickle planar cell polarity protein 1)
- ALOX5 (arachidonate 5-lipoxygenase)
- COQ2 (coenzyme Q2, polyprenyltransferase)
- OXTR (oxytocin receptor)
- CDH6 (cadherin 6)
- ACAN (aggrecan)
- MAK (male germ cell associated kinase)
- PCNX2 (pecanex 2)
- HOXC6 (homeobox C6)
- SLC1A3 (solute carrier family 1 member 3)
- WSB2 (WD repeat and SOCS box containing 2)
- HS3ST1 (heparan sulfate-glucosamine 3-sulfotransferase 1)
- CYP2F1 (cytochrome P450 family 2 subfamily F member 1)
- MAGI1 (membrane associated guanylate kinase, WW and PDZ domain containing 1)
- TLL2 (tolloid like 2)
- PALLD (palladin, cytoskeletal associated protein)
